Organism: Xenopus tropicalis
Source: Alliance of Genome Resources disease annotations
Evidence codes: IEA electronic annotation

Associated genes (1):
- tnfsf11 (TNF superfamily member 11): implicated via orthology, IEA based on TNFSF11 (Hsa), Tnfsf11 (Mmu)

Disease: autosomal recessive osteopetrosis 2
An osteopetrosis characterized by autosomal recessive inheritance that has material basis in homozygous mutation in the TNFSF11 gene on chromosome 13q14.
Identifier: DOID:0110943
Synonyms: mild autosomal recessive form of osteopetrosis; OPTB2; osteoclast-poor osteopetrosis; osteopetrosis, mild autosomal recessive form; TNFSF11-RELATED CONDITION
Parent terms: is a autosomal recessive disease; is a osteopetrosis
